single-stranded dna endodeoxyribonuclease activity
Homo sapiens, Harmonizome dataset GO Molecular Function Annotations

Catalysis of the hydrolysis of ester linkages within a single-stranded deoxyribonucleic acid molecule by creating internal breaks. (Gene Ontology, GO_0000014)

Link: http://amigo.geneontology.org/amigo/term/GO:0000014
Set type: molecular function
Association: gene-molecular function associations from curated gene annotations
Measurement: association by literature curation

Genes (7):
ERCC4, MRE11, RAD50, RBBP8, DCLRE1C, ERCC1, SETMAR
